Structure: retinal outer plexiform layer
Species: Danio rerio
Database: Alliance of Genome Resources curated wild-type expression
Description: The layer within the retina where the bipolar cells synapse with the photoreceptor cells.
Identifier: ZFA:0001330
Synonyms: retinal outer plexiform layers
Parent terms: is a anatomical entity; is a portion of tissue; part of retinal neural layer
Aspect: zebrafish anatomy

Genes expressed here (59):
- gnrh3 (gonadotropin-releasing hormone 3): (Adult, immunohistochemistry) PMID:28400274
- pard3ab (par-3 family cell polarity regulator alpha, b): (Larval:Day 5, immunohistochemistry) PMID:25144710; (Larval:Day 5, immunohistochemistry) PMID:15081374; 1 more
- syt7a (synaptotagmin VIIa): (Adult, RNA in situ) PMID:34468021
- dio2 (iodothyronine deiodinase 2): (Larval:Protruding-mouth, RNA in situ) PMID:26802877
- cdh2 (cadherin 2, type 1, N-cadherin (neuronal)): (Larval:Day 4, immunohistochemistry) PMID:12020083; (Adult, immunohistochemistry) PMID:12020083; 1 more
- rp2 (RP2 activator of ARL3 GTPase): (Adult, immunohistochemistry) PMID:21282572
- grik5 (glutamate ionotropic receptor kainate type subunit 5): (Larval:Protruding-mouth, RNA in situ) PMID:30827500
- slc1a2a (solute carrier family 1 member 2a): (Adult, immunohistochemistry) PMID:28612046; (Larval:Day 5, immunohistochemistry) PMID:28612046
- cerkl (CERK like autophagy regulator): (Larval:Day 4, immunohistochemistry) PMID:24735978
- cacna1fa (calcium voltage-gated channel subunit alpha1 Fa): (Larval:Day 4, immunohistochemistry) PMID:24419318; (Adult, immunohistochemistry) PMID:31834350; 3 more
- guca1c (guanylate cyclase activator 1C): (Larval:Day 4, immunohistochemistry) PMID:22212098; (Larval:Day 5, immunohistochemistry) PMID:22212098; 2 more
- dio3b (iodothyronine deiodinase 3b): (Larval:Protruding-mouth, RNA in situ) PMID:26802877
- cplx4a (complexin 4a): (Larval:Day 5, immunohistochemistry) PMID:20809954
- gja9b (gap junction protein alpha 9b): (Adult, immunohistochemistry) PMID:21811399
- gja9a (gap junction protein alpha 9a): (Adult, immunohistochemistry) PMID:21811399; (Larval:Days 7-13, immunohistochemistry) PMID:17299759; 1 more
- wu:fc67d01 (wu:fc67d01): (Larval:Protruding-mouth, RNA in situ) PMID:16603149
- gja8a (gap junction protein alpha 8 paralog a): (Adult, immunohistochemistry) PMID:27402207
- tert (telomerase reverse transcriptase): (Adult, immunohistochemistry) PMID:18157659
- ctbp2l (C-terminal binding protein 2, like): (Larval:Days 14-20, immunohistochemistry) PMID:31834350; (Adult, immunohistochemistry) PMID:31834350; 3 more
- pitpnb (phosphatidylinositol transfer protein, beta): (Adult, immunohistochemistry) PMID:20545905
- slc6a8 (solute carrier family 6 member 8): (Adult, RNA in situ) PMID:20409172
- ntrk1 (neurotrophic tyrosine kinase, receptor, type 1): (Adult, RNA in situ) PMID:35330834
- llgl2 (LLGL scribble cell polarity complex component 2): (Larval:Protruding-mouth, immunohistochemistry) PMID:31015218; (Larval:Day 5, immunohistochemistry) PMID:31015218; 1 more
- syt1a (synaptotagmin Ia): (Adult, RNA in situ) PMID:34468021
- mgat5 (alpha-1,6-mannosylglycoprotein 6-beta-N-acetylglucosaminyltransferase): (Larval:Day 5, RNA in situ) PMID:27795824
- cyfip2 (cytoplasmic FMR1 interacting protein 2): (Larval:Protruding-mouth, immunohistochemistry) PMID:29669291
- rasgef1ba (RasGEF domain family, member 1Ba): (Larval:Day 5, RNA in situ) PMID:17239665
- kcnj13 (potassium inwardly rectifying channel subfamily J member 13): (Adult, RNA in situ) PMID:30846767
- gucy2d (guanylate cyclase 2D, retinal): (Larval:Protruding-mouth, immunohistochemistry) PMID:23940527; (Larval:Day 5, immunohistochemistry) PMID:23940527; 3 more
- clrn1 (clarin 1): (Larval:Protruding-mouth, immunohistochemistry) PMID:24045267; (Larval:Day 5, immunohistochemistry) PMID:24045267
- grm6b (glutamate metabotropic receptor 6b): (Larval:Days 14-20, immunohistochemistry) PMID:31834350; (Adult, immunohistochemistry) PMID:22523578; 5 more
- prkacab (protein kinase, cAMP-dependent, catalytic, alpha, genome duplicate b): (Hatching:Long-pec, RNA in situ) PMID:30468770
- olfm1b (olfactomedin 1b): (Larval:Protruding-mouth, RNA in situ) PMID:18667622
- opa3 (outer mitochondrial membrane lipid metabolism regulator OPA3): (Larval:Protruding-mouth, RNA in situ) PMID:20627962
- gja10b (gap junction protein alpha 10 b): (Larval:Days 14-20, immunohistochemistry) PMID:17299759; (Adult, immunohistochemistry) PMID:30048782; 2 more
- ngfrb (nerve growth factor receptor b): (Adult, RNA in situ) PMID:35330834
- synj1 (synaptojanin 1): (Larval:Day 6, immunohistochemistry) PMID:19827152; (Larval:Day 4, immunohistochemistry) PMID:24419318
- asic1a (acid sensing ion channel subunit 1a): (Larval:Day 4, immunohistochemistry) PMID:25446097; (Larval:Day 5, immunohistochemistry) PMID:25446097
- ctbp2a (C-terminal binding protein 2a): (Larval:Day 5, immunohistochemistry) PMID:27292637
- asic2 (acid sensing ion channel subunit 2): (Adult, immunohistochemistry) PMID:25585988
- grk7b (G protein-coupled receptor kinase 7b): (Adult, immunohistochemistry) PMID:33385424
- ptp4a1 (protein tyrosine phosphatase 4A1): (Larval:Protruding-mouth, RNA in situ) PMID:23641863
- brpf1 (bromodomain and PHD finger containing, 1): (Larval:Protruding-mouth, RNA in situ) PMID:18469222
- dpt (dermatopontin): (Adult, RNA in situ) PMID:23266816
- vim (vimentin): (Adult, immunohistochemistry) PMID:9860133
- sypb (synaptophysin b): (Larval:Protruding-mouth, RNA in situ) PMID:16571769
- grm6a (glutamate metabotropic receptor 6a): (Adult, immunohistochemistry) PMID:39475940
- prps1a (phosphoribosyl pyrophosphate synthetase 1A): (Larval:Day 5, RNA in situ) PMID:27425195
- fbxw11b (F-box and WD repeat domain containing 11b): (Larval:Day 4, RNA in situ) PMID:31402090
- ptpra (protein tyrosine phosphatase receptor type A): (Larval:Protruding-mouth, immunohistochemistry) PMID:11836793
- ran (RAN, member RAS oncogene family): (Larval:Protruding-mouth, RNA in situ) PMID:26864484
- tnr (tenascin R (restrictin, janusin)): (Larval:Protruding-mouth, immunohistochemistry) PMID:12867507; (Larval:Protruding-mouth, western) PMID:12867507
- ptf1a (pancreas associated transcription factor 1a): (Hatching:Pec-fin, RNA in situ) PMID:18031679; (Larval:Protruding-mouth, RNA in situ) PMID:33994352
- myh10 (myosin, heavy chain 10, non-muscle): (Adult, immunohistochemistry) PMID:19137585
- prps1b (phosphoribosyl pyrophosphate synthetase 1B): (Larval:Day 5, RNA in situ) PMID:27425195
- cadm2a (cell adhesion molecule 2a): (Larval:Days 7-13, immunohistochemistry) PMID:21456004
- scn1ba (sodium channel, voltage-gated, type I, beta a): (Larval:Day 6, immunohistochemistry) PMID:17623064; (Larval:Day 4, immunohistochemistry) PMID:17623064; 3 more
- nyx (nyctalopin): (Larval:Day 5, immunohistochemistry) PMID:17004930; (Larval:Day 4, immunohistochemistry) PMID:17004930
- cep290 (centrosomal protein 290): (Hatching:Long-pec, immunohistochemistry) PMID:34155518
